methenyltetrahydrofolate cyclohydrolase activity
Macaca mulatta, Gene Ontology annotations

Catalysis of the reaction: 5,10-methenyltetrahydrofolate + H2O = 10-formyltetrahydrofolate.

Identifier: GO:0004477
Synonyms: 5,10-methenyl-THF cyclohydrolase activity
Parent terms: is a cyclohydrolase activity
Aspect: molecular function
Evidence codes: IBA biological aspect of ancestor; IEA electronic annotation

Genes annotated directly (3):
- MTHFD1 (methylenetetrahydrofolate dehydrogenase, cyclohydrolase and formyltetrahydrofolate synthetase 1): enables, IEA; IBA
- MTHFD2 (methylenetetrahydrofolate dehydrogenase (NADP+ dependent) 2, methenyltetrahydrofolate cyclohydrolase): enables, IEA; IBA
- MTHFD2L (methylenetetrahydrofolate dehydrogenase (NADP+ dependent) 2 like): enables, IBA; IEA
